# PMC8901817-13238 2021 860 MOESM4 ESM.xls-OA Down Exo Up Mouse joint-Upstream Regulator

Organism: Homo sapiens
Source: Enrichr library Rummagene signatures
Set type: gene sets mined from supplementary tables of open-access papers
Resource: https://rummagene.com/

Labelled up (313):
CCL3L1, GRIN3A, MAP1S, ADCYAP1, SOX4, NOCT, APOE, SLC9A3, MAPK8IP1, HBG1, RPS29, GRM2, KMT2A, S100A8, CXCR3, CANX, SPRY1, PUM2, RAB31, IL24, MET, COL6A3, LAPTM4B, RARG, MBIP,
JAKMIP1, SUZ12, LEFTY2, ARG1, DNMT3A, CASR, S1PR1, H4C16, LEPR, PRNP, TFE3, AP2A2, SLC2A5, CCL18, PIGA, H4C4, KDM5A, FKBP1B, H4C6, EPHB4, NBR1, ACSL4, DLL4, GABARAPL1, CYP2C18,
NAGLU, YWHAE, PAK4, SST, FUBP3, KLF10, P2RX4, CD74, FOS, HSP90B1, SNCA, H4C2, BAIAP2, CACYBP, TCF7, GRM3, NR2F2, RBFOX1, PSEN1, PTPN1, EMX2, FNDC5, CAMK2A, COL17A1, HTRA1,
SOD1, ELK4, HIPK2, H4C15, TGFBR2, CEBPD, CARF, SLC6A1, H4C1, DRD5, CDK5R2, GABARAPL3, BCLAF3, ADGRG1, CX3CL1, HCN1, H3C13, BAG4, WASL, FMN2, MESP1, EEF2, SLC39A4, IGFBP1, RIMS2,
SATB2, NEU2, EOMES, PDE11A, ITPR1, SYNPO, XRCC5, HBG2, DNMT1, RNF2, H4C8, HSP90B2P, PTF1A, TGFB1, FOXA2, HSPG2, MBD3, ASCL1, KAT6A, MTF1, NTRK1, NRCAM, IGFALS, RNF20, NOXO1,
TPD52, GRIN2A, MTOR, H4C5, VEGFD, DYNLT3, HTT, SYCP3, NEUROG2, NHERF1, FGF2, HP1BP3, NEUROG3, SATB1, GLIS3, ELK3, NOSIP, EED, TLE3, WLS, HIP1, RB1, LDLRAP1, ABCC1, GATA6,
FBXO32, DMBT1, DNMT3B, MEN1, DSCAML1, ANXA7, GLDN, NFASC, PUM1, CADPS2, PRMT8, REST, ZC3H8, NOXA1, CADPS, CDX2, ANKRD1, TFCP2, HSD17B14, H4C9, CCL3, HOXA9, PAX2, SIRT1, WWOX,
HOXB2, BSN, ZNF217, IGFBP5, SOX2, CDO1, H4C11, FGF8, PBX1, TUG1, MYB, RGN, CCNL2, SLC17A7, CYP2C9, POU4F1, NTSR1, NKX2-5, NRL, GRK3, DSCAM, IL36R, MBD5, AGT, ITGA2,
RICTOR, HMOX1, LGR5, ATP8A2, HDAC6, RAI1, PLIN3, VDR, POU4F2, SEC23B, UHRF2, YWHAZ, NAPA, PRSS1, ST8SIA2, METAP2, LHX2, GBX2, L3MBTL1, SLC30A3, CYP2C19, CYP19A1, RASGRF1, STAT5B, INSM1,
NTSR2, KIF1B, PNPLA8, NGF, GABARAP, MEIS2, PPP3R1, PDIA6, NRXN1, SPR, ADGRV1, SGTA, PTS, WT1, H4C12, DNAH5, PIM1, LMX1B, PCDH9, SRD5A1, ASB9, AGPAT1, RIT1, AHCY, MAPT,
ADIPOR1, SNRNP70, PRKN, TRAF3IP2, BLOC1S5, TNIP1, MT3, OGA, H4C3, VNN1, PCYT1A, EBF2, MECP2, PRSS3, ZNF646, WBP2, PRSS3P2, ESR1, H3C15, CKLF, SRPK2, WNK3, H3C14, CAMK2D, CCL3L3,
KDM3B, MAPK8IP2, CYTL1, CCN1, TLX3, HOXA2, LNX2, FOXA1, TPH2, ATP4B, FGFR2, NAMPT, H4C13, NDP, LMNA, PKNOX1, PDX1, GIMAP5, GAP43, APP, ATN1, H4C14, LPL, MGP, FOXP1,
HOXB1, CHRNA3, SIGMAR1, CACNA1D, RGS4, MOG, CTNNB1, BDNF, MEX3C, FGF10, FEV, IFT57, PRSS2

Study: PMC8901817
